Organism: Mus musculus
Source: Enrichr library MGI Mammalian Phenotype 2017
Set type: genes associated with a phenotype

Genes (11):
- Pax9 (paired box 9)
- Slc6a3 (solute carrier family 6 (neurotransmitter transporter, dopamine), member 3)
- Lrrk1 (leucine-rich repeat kinase 1)
- Edar (ectodysplasin-A receptor)
- TP63
- Fos (Fos proto-oncogene, AP-1 transcription factor subunit)
- Lef1 (lymphoid enhancer binding factor 1)
- Zzef1 (zinc finger, ZZ-type with EF hand domain 1)
- Fgfr2 (fibroblast growth factor receptor 2)
- Csf1 (colony stimulating factor 1 (macrophage))
- Lima1 (LIM domain and actin binding 1)

Gene list: MP:0000124 absent teeth
